16705683-table3
Homo sapiens, Harmonizome dataset GeneSigDB Published Gene Signatures

Study: PMID:16705683
Link: http://genesigdb.org/genesigdb/signaturedetail.jsp?signatureId=16705683-table3
Set type: PubMedID
Association: gene-PubMedID associations by PubMedID of publication reporting gene signature
Measurement: association by data aggregation

Genes (20):
- LDHA (lactate dehydrogenase A)
- DPPA5 (developmental pluripotency associated 5)
- RPS4X (ribosomal protein S4 X-linked)
- LACTB2 (lactamase beta 2)
- ADAT2 (adenosine deaminase tRNA specific 2)
- CMTM5 (CKLF like MARVEL transmembrane domain containing 5)
- UPP1 (uridine phosphorylase 1)
- TOP2A (DNA topoisomerase II alpha)
- FBXO5 (F-box protein 5)
- GDF3 (growth differentiation factor 3)
- ZFP42 (ZFP42 zinc finger protein)
- SMC2 (structural maintenance of chromosomes 2)
- STMN2 (stathmin 2)
- VIM (vimentin)
- NEDD4 (NEDD4 E3 ubiquitin protein ligase)
- SPP1 (secreted phosphoprotein 1)
- JAM2 (junctional adhesion molecule 2)
- FBXO15 (F-box protein 15)
- LDHB (lactate dehydrogenase B)
- PGK1 (phosphoglycerate kinase 1)
